Phenotype: abnormal bone mineral density
Species: Mus musculus
Database: Mouse Genome Informatics, Mammalian Phenotype annotations of single-gene genotypes
Description: anomaly in the quatitative measurment of mineral content of bone; BMD is used as an indicator of bone strength; bone mineral density is the ratio of bone mineral content to bone size
Identifier: MP:0010119
Synonyms: abnormal BMD; abnormal bone density; bone density anomalies
Parent terms: is a abnormal bone structure
Child terms with annotated genes: increased bone mineral density (201); decreased bone mineral density (479); abnormal volumetric bone mineral density (13); abnormal areal bone mineral density (17); abnormal bone mineral density of femur (68)
Further genes annotated only to more specific terms: 658

Genes whose perturbation gives this phenotype (7):
- Cnr1 (cannabinoid receptor 1): Cnr1<tm1Map>/Cnr1<tm1Map> PMID:15908955
- Ghrhr (growth hormone releasing hormone receptor): Ghrhr<lit>/Ghrhr<lit>
- Il6 (interleukin 6): Il6<tm1Mur>/Il6<tm1Mur> PMID:11018077
- Dll1 (delta like canonical Notch ligand 1): Dll1<tm1Gos>/Dll1<+> PMID:19562077
- Ccr2 (C-C motif chemokine receptor 2): Ccr2<tm1Ifc>/Ccr2<tm1Ifc> PMID:19330010
- frg: frg/frg
- Kl (klotho): Kl<kl>/Kl<kl> PMID:10430604
